# abnormal protein localization to kinetochore during meiosis

Organism: Schizosaccharomyces pombe
Source: PomBase single-locus phenotype annotations

A cell phenotype in which the localization of a protein to the kinetochore is abnormal during one or both meiotic nuclear divisions.

Genes whose perturbation gives this phenotype (1):
- nup132 (nucleoporin, WD repeat Nup132): nup132delta (deletion, microscopy) PMID:26483559

Further genes annotated to more specific terms (13):
alp7, bub1, cnp1, cnp3, dis1, hta1, hta2, moa1, nuf2, par1, plo1, spc7, swi6

Identifier: FYPO:0004762
Synonyms: abnormal protein localisation to kinetochore during meiosis; abnormal protein localization to kinetochore during meiotic nuclear division; abnormal protein localization to meiotic kinetochore
Parent terms: is a abnormal protein localization during meiosis; is a abnormal protein localization to kinetochore; is a abnormal protein localization to centromere during meiotic cell cycle
Child terms with annotated genes: decreased protein localization to kinetochore during meiosis I (11); abolished protein localization to kinetochore during meiosis I (5)
